Transcription factor: SP7 (Sp7 transcription factor)
Species: Homo sapiens
Database: ChEA3 tissue library, lung
Content: genes co-expressed with the factor in samples of this tissue

Co-expressed genes (300):
DAZ4, DAZ1, DAZ2, NGB, KLHL14, NEUROD4, DDX11, SPANXN2, NRTN, ELAVL2, QRFPR, SINHCAF, GREB1L, PGBD4P6, IPO8, KCNA1, RXRG, DCX, SP8, DRD2, MAP1B, NPTXR, TRIM9, FOXN4, PCDH9,
TARDBPP2, GRIA2, HEY2, NELL1, KRT9, DPY19L2, RNF182, VWA5B2, RP11-235G24.2, MEST, ARHGAP36, SLC17A6, MYO3A, SOWAHA, PPFIA2, CALB1, SLC18A1, MEP1B, RALYL, CAPRIN2, INSM1, HOXD11, ZIC2, ZIC5, ADAM22,
CSPG4P4Y, KCNH3, RP11-262H14.5, OR9K1P, COCH, NR2F1, PEG3, LNP1, MPPED2, CHRM4, CEP152, RP11-109L13.5, H2BC15, RP11-222O23.1, RP11-844P9.2, HMGB3P18, RP11-382H24.2, CLTCL1, BSN, ZNF123P, CPNE6, XRCC2, DPY19L2P1, RBMY2AP, PAX4,
RP11-22B23.1, PPM1E, PUS1, ELAVL4, KCTD16, TSHR, BECN2, CHODL, CALR3, OR10AE3P, H2AC3P, GPR63, CTB-14A14.2, H2BC7, GRID2, ARHGEF39, RBMY2CP, RBMY2DP, SLCO5A1, POLE, H2AP, CDCA3, UNCX, KIF5C, CTD-2139B15.1,
DDX12P, SNAP25, MPPED1, H2BC26, LRP1B, RP1-34B20.21, RIPPLY2, RP11-540D14.8, KIF4B, H2BC13, ABCC11, ACTR3B, C19orf81, FOXD4L4, MORN1, SCG3, H4C16, AC006486.9, GAD2, EZH2, CDKAL1, EMX1, TCF24, DBF4B, KLF14,
CADPS, RP11-49P4.7, PITX3, AC005307.3, CCDC142, CT62, ARL10, VAX2, NUP43, C1QTNF8, WDR62, OR8B9P, ZNF324B, ST8SIA5, MYCN, RGS8, ABCB8, RP11-474G23.1, RP11-345F18.1, DCC, GBX2, RP11-96L14.8, NOS2P1, GPR179, XKR7,
ANAPC7, DHX37, C12orf57, RRP7BP, CABP7, WRAP53, SCGB1D2, ATP6V0A1, OTP, SYCP2L, HAPLN2, RIC8B, SFXN5, H3C8, UFSP1, DACT1, PHYHIPL, PTCD3, ZSWIM2, CRHR2, TCHH, INPPL1, CICP8, ATXN7L2, DYNC1I1,
DDN, RBM15, HJURP, BICD1, METTL2B, SYTL5, AJM1, RP11-475E11.9, CCDC150, ADGRF3, AF131216.1, RBM28, TROAP, AC006538.4, H4C3, H2BC8, PRIMA1, UGGT2, CTD-2006C1.13, AURKB, MEGF11, NOM1, MYMK, ZNRF2P3, ST7L,
FRRS1L, KCNH8, NCAM2, HOXA11, AFG2A, RXYLT1, EXOSC3, LRPPRC, VSIG8, CROCCP2, H2AC10P, CTD-2554C21.1, RP3-422G23.4, ZNF786, MYO19, CDK5R2, MIR1915HG, KLHDC8A, HOXD12, DDX52, LTO1, GRM4, PATE1, COX11P1, RPS6KB2,
AC145212.1, CSPG4P3Y, CENPP, H2AC11, CNTN2, NOP2, CCDC140, FOXD4L5, ATP2B3, NLGN1, SPC24, EXOSC2, H4C8, AGBL3, IGF2BP3, SKIDA1, CTB-60B18.22, AC018712.2, BOLA2P1, TMEM132E, RP11-77K12.1, MAPK8IP2, RAD51AP1, RTEL1, EFTUD2,
TFAP2A, MAGOHB, RP11-33B1.1, GALNT8, MCIDAS, GATA4, RFC5, SLC6A17, TEX9, LINC00680, PCDH8, H2BC18, DLX6, QSOX2, KCNK15, ZC3H11B, CHEK2, H4C5, DSCAM, RP5-862P8.3, RBM14-RBM4, RP11-849H4.2, FERRY3, FAM120C, CACNA1E,
AL121578.7, RP11-49K24.9, ISL2, BRME1, TUBGCP5, NBPF1, CDH8, E2F2, TUBB8, COG8, KLF2P3, MELK, DAMA-236L13.20, REC8, PMS2, WT1, RCC1, EMG1, IFT80, DAP3, WDR4, NOP58, PRKDC, MEIOC, UBE2T
